Organism: Danio rerio
Source: Alliance of Genome Resources disease annotations
Evidence codes: IEA electronic annotation

Associated genes (1):
- mars1 (methionyl-tRNA synthetase 1): implicated via orthology, IEA based on MARS1 (Hsa), MES1 (Sce)

Disease: Charcot-Marie-Tooth disease axonal type 2U
A Charcot-Marie-Tooth disease type 2 that has material basis in heterozygous mutation in the MARS gene on chromosome 12q13.
Identifier: DOID:0110173
Synonyms: autosomal dominant axonal Charcot-Marie-Tooth disease type 2U; autosomal dominant Charcot-Marie-Tooth disease type 2U; CHARCOT-MARIE-TOOTH NEUROPATHY, TYPE 2U; CMT2U
Parent terms: is a Charcot-Marie-Tooth disease type 2; is a autosomal dominant disease
